Organism: Homo sapiens
Source: Enrichr library BioPlex 2017
Set type: proteins that physically interact with the named protein or belong to its complex
Resource: http://bioplex.hms.harvard.edu/

Genes (16):
- NME2P1 (NME2 pseudogene 1)
- VIPR2 (vasoactive intestinal peptide receptor 2)
- FCGRT (Fc gamma receptor and transporter)
- SCARA3 (scavenger receptor class A member 3)
- TNFRSF1A (TNF receptor superfamily member 1A)
- CLEC2D (C-type lectin domain family 2 member D)
- PTGER3 (prostaglandin E receptor 3)
- SYAP1 (synapse associated protein 1)
- FPR2 (formyl peptide receptor 2)
- SPPL2B (signal peptide peptidase like 2B)
- FZD10 (frizzled class receptor 10)
- ADGRG5 (adhesion G protein-coupled receptor G5)
- HTR2C (5-hydroxytryptamine receptor 2C)
- P2RY12 (purinergic receptor P2Y12)
- SLC7A1 (solute carrier family 7 member 1)
- C3AR1 (complement C3a receptor 1)

Set: SLC39A1
